# HOXA7

Organism: Homo sapiens
Source: miEAA, miRTarBase mature

microRNAs (44):
hsa-miR-142-3p, hsa-miR-4451, hsa-miR-6769a-5p, hsa-miR-4515, hsa-miR-6810-5p, hsa-miR-423-5p, hsa-miR-657, hsa-miR-608, hsa-miR-5591-5p, hsa-miR-6766-5p, hsa-miR-3199, hsa-miR-6751-5p, hsa-miR-2110, hsa-miR-197-5p, hsa-miR-196a-5p, hsa-miR-6726-5p, hsa-miR-4300, hsa-miR-6803-5p, hsa-miR-3665, hsa-miR-920, hsa-miR-6857-5p, hsa-miR-3132, hsa-miR-4487, hsa-miR-1183, hsa-miR-3144-5p,
hsa-miR-3150a-3p, hsa-miR-6752-5p, hsa-miR-4652-5p, hsa-miR-6756-5p, hsa-miR-5586-3p, hsa-miR-6800-5p, hsa-miR-6842-5p, hsa-miR-6835-5p, hsa-miR-3135b, hsa-miR-6769b-5p, hsa-miR-31-5p, hsa-miR-450a-2-3p, hsa-miR-1229-5p, hsa-miR-7110-5p, hsa-miR-4651, hsa-miR-8052, hsa-miR-6763-5p, hsa-miR-3191-3p, hsa-miR-92a-1-5p
